Organism: Homo sapiens
Source: Harmonizome dataset PFOCR Pathway Figure Associations 2024
Set type: pathway
Association: protein-pathway associations extracted from figures in published literature
Measurement: association by literature curation

Genes (9):
- CDK6 (cyclin dependent kinase 6)
- EGF (epidermal growth factor)
- BAD (BCL2 associated agonist of cell death)
- BAX (BCL2 associated X, apoptosis regulator)
- MTOR (mechanistic target of rapamycin kinase)
- CDK4 (cyclin dependent kinase 4)
- XIAP (X-linked inhibitor of apoptosis)
- PI3 (peptidase inhibitor 3)
- EGFR (epidermal growth factor receptor)

Gene set: PMC2744676__F2
Diagram depicting proliferative and survival signaling pathways in cells (Pathway Figure Optical Character Recognition, )
Study: PMC2744676
Link: https://pfocr.wikipathways.org/figures/PMC2744676__F2.html
